epididymis
Homo sapiens, Harmonizome dataset TISSUES Experimental Tissue Protein Expression Evidence Scores

A system of ductules emerging posteriorly from the testis that holds sperm during maturation and that forms a tangled mass before uniting into a single coiled duct which is continuous with the vas deferens. (BRENDA Tissue and Enzyme Source Ontology, BTO_0000408)

Set type: tissue
Association: protein-tissue associations by integrating evidence from experimental studies
Measurement: association by data aggregation

Genes (65):
- RPSA (ribosomal protein SA)
- TOMM20 (translocase of outer mitochondrial membrane 20)
- SIRT3 (sirtuin 3)
- NPM1 (nucleophosmin 1)
- FUS (FUS DNA/RNA binding protein)
- NUCLEOLIN (nucleolin multifunctional protein)
- LCP1 (lymphocyte cytosolic protein 1)
- GAPDH (glyceraldehyde-3-phosphate dehydrogenase)
- ZNF518B (zinc finger protein 518B)
- HEXIM1 (HEXIM P-TEFb complex subunit 1)
- FN1 (fibronectin 1)
- S100A7 (S100 calcium binding protein A7)
- MDM2 (MDM2 proto-oncogene)
- ALYREF (Aly/REF export factor)
- HEXB (hexosaminidase subunit beta)
- SCAF8 (SR-related CTD associated factor 8)
- PPP1R8 (protein phosphatase 1 regulatory subunit 8)
- CSH2 (chorionic somatomammotropin hormone 2)
- PDZD9 (PDZ domain containing 9)
- RAMAC (RNA guanine-7 methyltransferase activating subunit)
- PDS5B (PDS5 cohesin associated factor B)
- HSPA9 (heat shock protein family A (Hsp70) member 9)
- HNRNPA2B1 (heterogeneous nuclear ribonucleoprotein A2/B1)
- SF3A1 (splicing factor 3a subunit 1)
- RPL10 (ribosomal protein L10)
- CDK9 (cyclin dependent kinase 9)
- TENT4A (terminal nucleotidyltransferase 4A)
- AKAP1 (A-kinase anchoring protein 1)
- SRSF6 (serine and arginine rich splicing factor 6)
- TRAP1 (TNF receptor associated protein 1)
- ENAH (ENAH actin regulator)
- CHAMP1 (chromosome alignment maintaining phosphoprotein 1)
- SPINK2 (serine peptidase inhibitor Kazal type 2)
- MYO5B (myosin VB)
- RCN2 (reticulocalbin 2)
- NOL4L (nucleolar protein 4 like)
- HDAC2 (histone deacetylase 2)
- CDHR5 (cadherin related family member 5)
- IGHG1 (immunoglobulin heavy constant gamma 1 (G1m marker))
- CD52 (CD52 molecule)
- HNRNPC (heterogeneous nuclear ribonucleoprotein C)
- HNRNPM (heterogeneous nuclear ribonucleoprotein M)
- HNRNPK (heterogeneous nuclear ribonucleoprotein K)
- UBTF (upstream binding transcription factor)
- MAP7 (microtubule associated protein 7)
- GOLGB1 (golgin B1)
- HNRNPL (heterogeneous nuclear ribonucleoprotein L)
- BACC1 (BPTF associated chromatin complex component 1)
- ZC3H18 (zinc finger CCCH-type containing 18)
- LRPAP1 (LDL receptor related protein associated protein 1)
- H3-3A (H3.3 histone A)
- TMEM87A (transmembrane protein 87A)
- RAB7A (RAB7A, member RAS oncogene family)
- HMGB1 (high mobility group box 1)
- H3-4 (H3.4 histone, cluster member)
- NAE1 (NEDD8 activating enzyme E1 subunit 1)
- ERP29 (endoplasmic reticulum protein 29)
- PTGDS (prostaglandin D2 synthase)
- KARS1 (lysyl-tRNA synthetase 1)
- CMTM2 (CKLF like MARVEL transmembrane domain containing 2)
- KRT19 (keratin 19)
- ME2 (malic enzyme 2)
- KRT5 (keratin 5)
- LMNA (lamin A/C)
- NPC2 (NPC intracellular cholesterol transporter 2)
